PTPRU
Homo sapiens, Harmonizome dataset MSigDB Cancer Gene Co-expression Modules

protein tyrosine phosphatase, receptor type, U. The protein encoded by this gene is a member of the protein tyrosine phosphatase (PTP) family. PTPs are known to be signaling molecules that regulate a variety of cellular processes including cell growth, differentiation, mitotic cycle, and oncogenic transformation. This PTP possesses an extracellular region, a single transmembrane region, and two tandem intracellular catalytic domains, and thus represents a receptor-type PTP. The extracellular region contains a meprin-A5 antigen-PTP (MAM) domain, Ig-like and fibronectin type III-like repeats. This PTP was thought to play roles in cell-cell recognition and adhesion. Studies of the similar gene in mice suggested the role of this PTP in early neural development. The expression of this gene was reported to be regulated by phorbol myristate acetate (PMA) or calcium ionophore in Jurkat T lymphoma cells. Alternatively spliced transcript variants have been reported. [provided by RefSeq, Aug 2010] (NCBI Entrez Gene Database, 10076)

Link: http://www.broadinstitute.org/gsea/msigdb/cards/GCM_PTPRU
Set type: co-expressed gene
Association: gene-gene associations by co-expression of genes across collections of microarray samples
Measurement: gene expression by microarray or RNA-seq

Genes (54):
- AANAT (aralkylamine N-acetyltransferase)
- ADCYAP1 (adenylate cyclase activating polypeptide 1)
- APOC3 (apolipoprotein C3)
- AVPR1B (arginine vasopressin receptor 1B)
- BNIP1 (BCL2 interacting protein 1)
- CCR9 (C-C motif chemokine receptor 9)
- CD8B (CD8 subunit beta)
- CDH5 (cadherin 5)
- CHIC1 (cysteine rich hydrophobic domain 1)
- CHRM5 (cholinergic receptor muscarinic 5)
- CHRNE (cholinergic receptor nicotinic epsilon subunit)
- COL14A1 (collagen type XIV alpha 1 chain)
- CSN3 (casein kappa)
- CSPG4 (chondroitin sulfate proteoglycan 4)
- ELK4 (ETS transcription factor ELK4)
- ERCC4 (ERCC excision repair 4, endonuclease catalytic subunit)
- FABP3 (fatty acid binding protein 3)
- FCGR2A (Fc gamma receptor IIa)
- FEV (FEV transcription factor, ETS family member)
- FHL3 (four and a half LIM domains 3)
- FUT2 (fucosyltransferase 2 (H blood group))
- GABRQ (gamma-aminobutyric acid type A receptor subunit theta)
- GCK (glucokinase)
- GH2 (growth hormone 2)
- GHRHR (growth hormone releasing hormone receptor)
- HMGA2 (high mobility group AT-hook 2)
- IFNA21 (interferon alpha 21)
- ITSN1 (intersectin 1)
- KCNA6 (potassium voltage-gated channel subfamily A member 6)
- KRT12 (keratin 12)
- KRT35 (keratin 35)
- KRT83 (keratin 83)
- KRT86 (keratin 86)
- MPP2 (MAGUK p55 scaffold protein 2)
- MVK (mevalonate kinase)
- MYH7 (myosin heavy chain 7)
- NDUFA1 (NADH:ubiquinone oxidoreductase subunit A1)
- NR4A3 (nuclear receptor subfamily 4 group A member 3)
- POLR1HASP (POLR1H antisense, pseudogene)
- POP1 (POP1 ribonuclease P/MRP subunit)
- PRKCA (protein kinase C alpha)
- PTPRU (protein tyrosine phosphatase receptor type U)
- SLC14A2 (solute carrier family 14 member 2)
- SLC17A2 (solute carrier family 17 member 2)
- SLC18A1 (solute carrier family 18 member A1)
- SLC30A3 (solute carrier family 30 member 3)
- SMARCD1 (SWI/SNF related BAF chromatin remodeling complex subunit D1)
- SSTR3 (somatostatin receptor 3)
- STAT4 (signal transducer and activator of transcription 4)
- SUPT4H1 (SPT4 homolog, DSIF elongation factor subunit)
- TAF1 (TATA-box binding protein associated factor 1)
- TMEM106A (transmembrane protein 106A)
- VPS72 (vacuolar protein sorting 72 homolog)
- ZNF8 (zinc finger protein 8)
